Transcription factor: Hoxc9 (homeobox C9)
Species: Mus musculus
Database: DoRothEA, low-confidence levels D and E
Confidence scale: A (highest, curated) to E (lowest, predicted from motifs or co-expression)

Confidence E, negative mode of regulation (1):
- Hoxb8 (homeobox B8)

Confidence E, positive mode of regulation (848):
1110065P20Rik, 2300009A05Rik, 2310022B05Rik, 9330159F19Rik, Aar2, Abca13, Abca7, Abraxas1, Abtb3, Acsl6, Actb, Adam10, Adam18, Adam7, Adgrg1, Adgrv1, Adipor1, Agap3, Agtrap, Airim, Akap13, Akap19, Alas2, Alkbh8, Aloxe3,
Alpk1, Ambn, Amfr, Amotl1, Amph, Ankrd37, Ankrd9, Ano1, Aplp2, Aqp2, Aqp4, Arhgap15, Arhgap19, Arhgap21, Arhgap32, Arhgap36, Arhgef10, Arhgef28, Arih2, Armc3, Asb12, Ascl3, Asnsd1, Atp12a, Atp5po,
AW551984, AW554918, B3gat1, Bank1, Baz2b, Bbs7, Bbx, Bdp1, Bhlhb9, Bkgd, Blcap, Bltp3b, Bmal1, Bnc2, Bnip2, Brinp2, Brwd1, Bsn, Btbd10, C1qtnf9, C330018D20Rik, Cabs1, Cabyr, Cachd1, Cacna1c,
Cacna1e, Cacnb1, Calb1, Calm4, Calm5, Capg, Capza2, Cbfb, Ccar1, Ccdc112, Ccdc124, Ccdc178, Ccdc184, Ccdc39, Ccdc50, Ccdc82, Ccdc88a, Ccnb1ip1, Ccr7, Cd3d, Cd59a, Cd59b, Cdc42bpa, Cdc45, Cdh12,
Cdh26, Cdk14, Cdk18, Cdk3, Cdkal1, Celf2, Celf6, Cenps, Cep104, Cep192, Cep350, Cep41, Cers5, Ces5a, Cfap44, Cfi, Cgref1, Chaf1b, Chd7, Chm, Chst10, Churc1, Ciz1, Clasp1, Clasp2,
Clca4a, Clca4b, Clcn3, Clec11a, Clec1b, Clec2m, Clec4n, Clip1, Clk1, Clrn1, Clrn3, Cma1, Cnep1r1, Cnnm1, Cnr1, Cntn5, Cntn6, Col17a1, Col1a2, Col4a5, Commd1, Commd1b, Copb1, Coq2, Coq3,
Coq8a, Cp, Cpa3, Crh, Cryl1, Crym, Cryzl1, Csad, Csn3, Cspp1, Csrp2, Cst7, Cstf2t, Ctnnbl1, Ctnnd2, Ctxn2, Ctxn3, Cxcl11, Cxcl14, Cyb5r3, Cyp11a1, Cyp27a1, Cyp4x1, Cytip, Dars1,
Dcn, Ddx11, Ddx60, Defb13, Defb15, Defb22, Defb34, Depp1, Dhcr7, Dhx38, Dlg4, Dmac2l, Dmbt1, Dmrt1, Dnaaf11, Dnaaf5, Dnah2, Dnah5, Dnajb2, Dnajc30, Dnase1l3, Dock10, Dock5, Dok1, Dpp9,
Dppa5a, Drc7, Dst, Dtd2, Dync1i2, Dynlrb2, Efcab5, Efcab6, Eif2ak2, Eif3h, Elac2, Elmo1, Eml5, Emsy, Emx2, En1, Epb41, Epm2a, Epn1, Ermard, Ermardl2, Ermn, Esrrg, Etv1, Evi2,
Evi2b, Fa2h, Fam111a, Fam114a2, Fam135a, Fam227a, Fam32a, Fam81b, Fancc, Fastkd5, Fbxl13, Fbxl4, Fbxw8, Fchsd2, Fcrl2, Ferd3l, Fetub, Fgf1, Fjx1, Flg, Fntb, Foxo1, Fsaf1, Fscb, Fscn3,
Gabrb3, Galnt10, Galnt7, Gbe1, Gbp5, Gcgr, Gch1, Gdpd1, Ghr, Ghrh, Glis3, Glrx3, Glt6d1, Glyatl3, Gmfg, Gna12, Golga1, Gorab, Gosr2, Gpbp1l1, Gpr143, Gpr34, Greb1, Gsap, Gsn,
Gtf2ird1, Guca1b, Gucy2c, H2-Ab1, H6pd, Hacd2, Hand2, Hbs1l, Hccs, Hcls1, Hdac8, Hdac9, Heatr5a, Hebp1, Hecw2, Hemgn, Heph, Hexa, Hexb, Hk1, Hmcn1, Hmga1, Hmga1b, Hmgcr, Hnf4a,
Hnf4g, Hnrnpm, Hoxa10, Hoxa11, Hoxa3, Hoxa6, Hoxa9, Hoxc10, Hoxc11, Hoxc13, Hoxc4, Hoxc6, Hoxc8, Hp1bp3, Hrnr, Hsd17b10, Htr1b, Ice1, Id3, Idh2, Ifna1, Ifna11, Ifna12, Ifna13, Ifna14,
Ifna15, Ifna16, Ifna2, Ifna4, Ifna5, Ifna6, Ifna7, Ifna9, Ifnab, Ift38, Ift70a1, Ift70a2, Ift70b, Igsf1, Il18r1, Il1b, Il1rl1, Il20, Il23r, Impdh1, Iqcj, Iqschfp, Irf8, Itga6, Itih5,
Itprid1, Itsn1, Itsn2, Jcad, Kank1, Kbtbd13, Kcnip2, Kcnmb1, Kcnmb3, Kcnn2, Kdm2b, Kif13b, Kif15, Kl, Klb, Klc2, Klhl29, Klre1, Klrh1, Klri1, Klri2, Kmt2a, Kpna1, Krt10, Krt36,
Krt9, Krtap10-10, Krtap10-4, Krtap12-1, Krtap3-1, Krtap5-2, Lama2, Lama3, Lamp1, Lamp2, Larp4, Las1l, Lbp, Ldb3, Lgi4, Liat1, Lins1, Lipm, Lmntd1, Lrat, Lrp2bp, Lrp4, Lrrc63, Lrrk2, Lrrtm3,
Ltn1, Luc7l, Luzp1, Lyg1, Lyzl1, Macrod2, Maea, Malrd1, Man2a1, Map1b, Map2k4, Map3k14, Mapre3, Mas1, Mb, Mbtps2, Mc5r, Mcm9, Mcmdc2, Mctp2, Med31, Mep1b, Mfhas1, Mia2, Mid1,
Mier3, Minar1, Mlh1, Mms22l, Morc4, Morn1, Mpz, Mro, Mrps35, Mrps5, Ms4a4a, Msantd3, Msra, Mtmr11, Mtr, Mul1, Mycbp, Myh7b, Myl3, Myom1, Mypn, Mzb1, N4bp3, Nagk, Napb,
Napg, Nav2, Nbea, Ncoa2, Ndufa13, Nek4, Nell1, Nemf, Neu3, Nf1, Ngly1, Nisch, Nme1, Nmnat2, Nnmt, Nol10, Nono, Nox4, Npas1, Nploc4, Nps, Nr5a1, Nsmaf, Nsmce2, Nt5c3,
Ntng1, Ntpcr, Nudcd1, Nup214, Nxf2, Nxf7, Oaz3, Obi1, Ocrl, Odam, Ogn, Ogt, Or11h4, Or11h4b, Or13c9, Or2t44, Or2w1, Or2w1b, Or4d11, Or5ac16, Or5ac17, Or5ac19, Or5ac20, Or5j3, Or6c65,
Or8h10, Or8h7, Or8h8, Or8h9, Otc, Otop2, Otud4, Oxr1, P2ry12, Palld, Parp11, Parp14, Pate4, Patj, Pcbd1, Pccb, Pcdh10, Pcdha12, Pcdhb15, Pcdhb17, Pcdhgb2, Pcnx1, Pde11a, Pde6g, Pdlim5,
Pdzrn3, Pex12, Pex6, Pfdn4, Phf20, Phf6, Phgdh, Phkb, Phtf2, Pi15, Pigt, Pik3r2, Pkm, Plcb4, Plgrkt, Pln, Plpp1, Plscr5, Polq, Ppfibp2, Ppip5k1, Ppme1, Ppp1r21, Ppp4r3b, Prdm2,
Prim1, Prkra, Prl, Prm2, Prm3, Prpf39, Prr27, Prr30, Prrc2b, Prss50, Psmd8, Pth, Ptp4a1, Ptprn, Pts, Pxn, Rab24, Rab3gap1, Rabep2, Rad21, Ralgapa1, Ralgapb, Ranbp17, Rasa1, Rasal3,
Rbbp6, Rc3h2, Rcn1, Rec114, Ren1, Rep15, Rere, Rft1, Rfx3, Rgs12, Rgs13, Rhobtb1, Rhot1, Rhov, Ric1, Rictor, Rigi, Rims1, Rims2, Rmdn3, Rnase6, Rnf10, Rnf111, Rnf43, Rnf8,
Robo2, Rock1, Ropn1l, Rp1, Rpe, Rprm, Rras2, Rslcan18, Rtn4ip1, Runx1t1, Sag, Samd11, Samd13, Samd8, Samsn1, Sarm1, Sbsn, Schip1, Scmh1, Sdcbp2, Sdr42e1, Sec13, Sec63, Sel1l3, Selenow,
Senp5, Senp6, Sephs1, Serpina11, Serpinb10, Serpinb5, Serpinb6a, Serpinb6b, Serpinb6c, Serpinb6d, Serpinb6e, Sestd1, Setx, Sf1, Sftpc, Sfxn1, Sgip1, Sgta, Sh2d1b1, Sh2d1b2, Siglecg, Sinhcaf, Six1, Slain2, Slamf6,
Slc12a1, Slc13a3, Slc14a1, Slc17a1, Slc17a4, Slc18a1, Slc20a2, Slc22a16, Slc25a24, Slc25a37, Slc29a2, Slc30a10, Slc35g3, Slc3a1, Slc4a5, Slc66a3, Slc7a3, Slc8a1, Slit3, Smad3, Smarca1, Smg1, Smim10l2a, Snd1, Snrnp27,
Snta1, Snurf, Sox6, Sp5, Sp8, Spata31, Spen, Spire1, Spmip9, Spocd1, Spock1, Spry3, Sptbn1, Spx, Srp72, Ssh1, Ssr1, Ssu2, Ssxa1, Ssxb1, Ssxb10, Ssxb13, Ssxb2, Ssxb3, Ssxb5,
Ssxb6, Ssxb8, Ssxb9, Stk31, Stk33, Strc, Svil, Syne1, Syt16, Tac2, Tarbp1, Tas2r102, Tas2r103, Tas2r104, Tas2r105, Tas2r106, Tas2r107, Tas2r109, Tas2r110, Tas2r113, Tas2r114, Tas2r115, Tas2r116, Tas2r117, Tas2r121,
Tas2r123, Tas2r124, Tas2r125, Tas2r129, Tas2r140, Tbc1d23, Tbc1d31, Tbx15, Tcaf1, Tceal3, Tceal5, Tceal6, Tdrd3, Tdrd7, Tef, Tes, Tex10, Tgm5, Thsd1, Ticrr, Tigar, Timm13, Tlcd4, Tlk1, Tmem115,
Tmem126b, Tmem131l, Tmem163, Tmem182, Tmem184a, Tmem26, Tmem60, Tmem69, Tmem9, Tnik, Tnrc18, Tob1, Togaram2, Tprg1l, Trappc10, Trappc3l, Trex2, Trh, Trib2, Trim17, Trim34a, Trim34b, Trim58, Trmt10a, Trmt11,
Trmu, Trpc7, Trpm1, Trpm7, Tshb, Tssk6, Ttc17, Ttc21a, Txnrd1, Tyw3, Ubap1l, Ube3b, Ube4b, Ubox5, Ufd1, Uggt2, Ugt2a1, Ugt8a, Uhrf2, Ulk1, Umad1, Upk1a, Uqcr10, Ush1g, Usp37,
Usp40, Usp8, Utp4, Uts2, Uts2b, Vcf2, Vkorc1l1, Vps13d, Vtn, Vwa5a, Vwa8, Wdr48, Wnt4, Wnt5b, Wwc2, Xkr5, Xrra1, Yjefn3, Ykt6, Yme1l1, Ywhaz, Zc3h11a, Zfhx4, Zfp11, Zfp202,
Zfp239, Zfp365, Zfp503, Zfp521, Zfp532, Zfp59, Zfp60, Zfp607a, Zfp607b, Zfp62, Zfp626, Zfp78, Zfp850, Zfp94, Zfp941, Zfx, Zfy1, Zfy2, Zmat5, Znhit3, Znrf3, Zranb2, Zyg11b
